Organism: Mus musculus
Source: Gene Ontology annotations
Aspect: biological process
Evidence codes: IBA biological aspect of ancestor; IEA electronic annotation; IGI genetic interaction; IMP mutant phenotype; ISO sequence orthology; ISS sequence or structural similarity

Genes annotated directly (13):
- Caprin1 (cell cycle associated protein 1): acts upstream of or within, ISO
- Cnot7 (CCR4-NOT transcription complex, subunit 7): acts upstream of or within, IGI with Noct PMID:18625844; IMP PMID:18625844 | involved in, IEA; ISO
- Dcp1a: involved in, IEA
- Dcp1b: involved in, IEA
- Dcp2: involved in, IEA; IBA
- Dcps (decapping enzyme, scavenger): involved in, IEA; IBA
- Epha4 (Eph receptor A4): acts upstream of or within, ISO
- Fmr1 (fragile X messenger ribonucleoprotein 1): acts upstream of or within, ISO
- Lsm1 (LSM1 homolog, mRNA degradation associated): involved in, IBA
- Noct (nocturnin): acts upstream of or within, IGI with Cnot7 PMID:18625844
- Pan3 (PAN3 poly(A) specific ribonuclease subunit): acts upstream of or within, IMP PMID:18625844
- Patl1 (protein associated with topoisomerase II homolog 1 (yeast)): involved in, IEA; ISS; IBA; ISO
- Patl2 (protein associated with topoisomerase II homolog 2 (yeast)): involved in, IEA; IBA

GO term: deadenylation-dependent decapping of nuclear-transcribed mRNA
Cleavage of the 5'-cap of a nuclear mRNA triggered by shortening of the poly(A) tail to below a minimum functional length.
Identifier: GO:0000290
Synonyms: deadenylation-dependent decapping of nuclear mRNA; deadenylylation-dependent decapping
Parent terms: is a nuclear-transcribed mRNA catabolic process; is a mRNA methylguanosine-cap decapping; part of nuclear-transcribed mRNA catabolic process, deadenylation-dependent decay
